Human papillomavirus type 101 E7 protein
Homo sapiens, Enrichr library Virus-Host PPI P-HIPSTer 2020

Set type: human proteins that interact, or are predicted to interact, with a virus or viral protein
Resource: http://phipster.org/

Genes (34):
- DPPA5 (developmental pluripotency associated 5)
- SRC (SRC proto-oncogene, non-receptor tyrosine kinase)
- RAD23B (RAD23 nucleotide excision repair protein B)
- MSN (moesin)
- PCBP2 (poly(rC) binding protein 2)
- CSNK2A1 (casein kinase 2 alpha 1)
- RBL2 (RB transcriptional corepressor like 2)
- SQSTM1 (sequestosome 1)
- LILRB1 (leukocyte immunoglobulin like receptor B1)
- RBL1 (RB transcriptional corepressor like 1)
- GRB2 (growth factor receptor bound protein 2)
- SUMO2 (small ubiquitin like modifier 2)
- RB1 (RB transcriptional corepressor 1)
- HNRNPK (heterogeneous nuclear ribonucleoprotein K)
- EZR (ezrin)
- UBC (ubiquitin C)
- ITGA4 (integrin subunit alpha 4)
- VARS1 (valyl-tRNA synthetase 1)
- EGFR (epidermal growth factor receptor)
- ELAVL1 (ELAV like RNA binding protein 1)
- TP53 (tumor protein p53)
- TRIM28 (tripartite motif containing 28)
- ARHGEF4 (Rho guanine nucleotide exchange factor 4)
- FN1 (fibronectin 1)
- ESR1 (estrogen receptor 1)
- B2M (beta-2-microglobulin)
- VCAM1 (vascular cell adhesion molecule 1)
- PCBP1 (poly(rC) binding protein 1)
- TARS1 (threonyl-tRNA synthetase 1)
- UBD (ubiquitin like modifier D)
- EP300 (EP300 lysine acetyltransferase)
- BRCA1 (BRCA1 DNA repair associated)
- CD8A (CD8 subunit alpha)
- SUMO1 (small ubiquitin like modifier 1)
